Organism: Homo sapiens
Source: DGIdb

Targets (11):
- HDAC1 (histone deacetylase 1): TTD
- HDAC10 (histone deacetylase 10): TTD
- HDAC11 (histone deacetylase 11): TTD
- HDAC2 (histone deacetylase 2): TTD
- HDAC3 (histone deacetylase 3): TTD
- HDAC4 (histone deacetylase 4): TTD
- HDAC5 (histone deacetylase 5): TTD
- HDAC6 (histone deacetylase 6): TTD
- HDAC7 (histone deacetylase 7): TTD
- HDAC8 (histone deacetylase 8): TTD
- HDAC9 (histone deacetylase 9): TTD

Compound: PMID29671355-Compound-62
